GWAS Catalog SNP-Phenotype Associations
Organism: Homo sapiens
Source: Harmonizome
SNP-phenotype association p-values curated from published GWAS

Skin sensitivity to sun: MC1R, TYR
  The response of human skin to sun exposure. (Experimental Factor Ontology, EFO_0004795)
Spine bone size: UQCC1
  Spine bone size is a measurement of the dimensions of the spine. (Experimental Factor Ontology, EFO_0004508)
Borderline personality disorder features: SERINC5
Free thyroxine concentration: ZGRF1, JAZF1
Asthma (childhood, severe): GSDMB, GSDMA, CDHR3, IL33, RAD50, IL13
Cortical structure: GPCPD1
Asthma (bronchodilator response): COL22A1
Osteoarthritis (hip): CAMK2B, DNAH10, NACA2
Asthma (sex interaction): RAP1GAP2, LOC101929231, ERBB4
Myasthenia gravis: TNIP1, LINC01122
  OMIM mapping confirmed by DO. [SN]. (Human Disease Ontology, DOID_437)
Epilepsy: CAMSAP2
  A brain disease that is characterized by the occurrance of at least two unprovoked seizures resulting from a persistent epileptogenic abnormality of the brain that is able to spontaneously generate paroxysmal activity and typically manifested by sudden brief episodes of altered or diminished consciousness, involuntary movements, or convulsions. (Human Disease Ontology, DOID_1826)
Chronic mucus hypersecretion: SATB1
Substance dependence: PKNOX2
  A substance-related disorder that involves the continued use of alcohol or other drugs despite despite problems related to use of the substance. (Human Disease Ontology, DOID_9973)
Opioid sensitivity: KCNG2, APBB2, KCNC1
Periodontitis: GLT6D1, ADGRE1
Eosinophilic esophagitis (pediatric): TSLP, SHROOM3, STAT6, ERICH5, SNTB1, DSG1
  disease cluster belonging to disease group other (Genetic Association Database)
Fuchs's corneal dystrophy: TCF4, PTPRG
Alcohol and nictotine co-dependence: PLEKHG1, PKNOX2, HIVEP1, KCND2, LOC339568
Alcoholism (heaviness of drinking): C15orf32, MUC7
Acenocoumarol maintenance dosage: CYP4F2, CYP2C19
  disease cluster belonging to disease group pharmacogenomic (Genetic Association Database)
Attention deficit hyperactivity disorder (inattention symptoms): CPLX2, GPR139
Acne (severe): CSTPP1, ADORA2A-AS1, UBE2E1, TBC1D22B, LINC01187, WSCD2
Antineutrophil cytoplasmic antibody-associated vasculitis: F8, ARHGAP18, TSC22D1, WNT9B
Bitter taste perception: PRH1-PRR4
Glioblastoma: SSBP2
Ewing sarcoma: CFL1P6, EGR2, SRP14-DT
  A bone cancer that has_material_basis in neural crest cells derived_from undeveloped, undifferentiated neuroectoderm. (Human Disease Ontology, DOID_3369)
Temporomandibular joint disorders: TSPAN9
Response to haloperidol in psychosis: EIF2AK4
Hepatocellular carcinoma: KIF1B, GRIK1, C2, EFCAB11
  A liver carcinoma that has_material_basis_in undifferentiated hepatocytes. (Human Disease Ontology, DOID_684)
Bone properties (heel): TMEM135, RSPO3, CCDC170, GPATCH1, SPTBN1, ESR1
